Transcription factor: MITF (melanocyte inducing transcription factor)
Species: Homo sapiens
Database: ChEA3 tissue library, muscle
Content: genes co-expressed with the factor in samples of this tissue

Co-expressed genes (300):
CTNNA3, KIF13A, KIAA0232, AC013461.1, RMND5A, YPEL2, HOMER1, TARS3, ATE1, FILIP1, PDLIM5, UBR3, AGO4, ATP1B1, MYOM1, DPF3, USP28, USP25, VWA8, SVIL, PTCD3, PPP2R5A, RRAGD, MTUS1, STARD7,
CLPX, PLCL2, ATP2A2, OXNAD1, NDUFS1, USP13, CPEB3, MRPS30, ZBTB44, TBC1D4, MPP7, PLCL1, RAB21, NNT, ABHD18, RALGPS1, RCAN2, ZYG11B, PRKAA2, CLCN4, ANO5, ZNF33A, AKAP6, CAP2, QKI,
PPP2R3A, AUH, RHOT1, RBM24, THAP9, USP38, CLASP2, C1orf21, KPNA4, PPM1A, SMYD1, CIPC, SAR1B, IDE, SSH2, MAPDA, SLC49A4, REV1, AFG3L2, LMOD2, FBXO34, AMY2B, KIF1B, FAF1, TDRD3,
KAT2B, TMLHE, PCM1, KCNQ5, PDE4DIP, SYNE2, PANK1, ASB11, HSF2, ZFPM2, NEU3, DIS3L, EPS15, TLCD4, CPEB4, SP4, EGLN1, RAF1, PFKM, MLIP, GPHN, HSDL2, TRDN, MYO18B, MTMR10,
PRKN, TXLNB, DTNA, USP47, SATB1, SLC20A2, FBXO40, MCCC1, PPP1R3B, TMEM170B, LRRC2, HIPK3, ESRRG, STAU2, FBXO42, SFMBT1, THRB, GFM1, PCBD2, UGP2, CEP68, DNAAF9, GCFC2, GHR, MYPN,
BTBD1, LNX2, AFF1, DENND1B, EGF, KLHL24, DLAT, USP24, LDB3, PYGO1, RNF115, ENTREP1, PHKB, LMTK2, UBE2G1, LONRF2, ADCY2, ATP1A2, TNKS2, SLC7A2, GAB1, DHTKD1, DBT, DMD, DGLUCY,
FBXL17, LRPPRC, OSBPL11, PATJ, PHTF2, MFN2, FOXN3, EPM2A, ASB14, PPP1R3A, FSD2, SOS2, RPP14, INSR, PDE7A, PTPN4, RASGRP3, ASB8, PCMTD1, RNF144B, CMYA5, EYA4, NAA30, ATP8A1, WWP1,
DPP8, PPARA, ZCCHC2, USP30, MAP2K6, DYRK1A, ACTN2, GTF2IRD2B, DAPK2, FHIP1A, SLC25A12, SMPX, HECTD1, DCAF8, KLHL31, SYNJ2BP, RAVER2, SLC25A4, ART3, TAPT1, NDUFA9, ELF2, CRY2, CUL4A, PAIP2B,
RETREG1, NR1D2, C22orf39, MINDY1, GPD1L, KALRN, RABEP1, ADRB2, STRIP2, MYOT, TMEM65, MYLIP, ALDH6A1, SLC47A1, MRS2, TNNC1, GFOD1, AMPD1, PPM1B, CAND2, INPP5A, NGLY1, SNX27, ASB2, ACSS2,
B3GALNT2, PPM1L, FOXJ3, DCAF6, UBR2, ZNF41, MROH8, MYOZ2, TBC1D8, TACC2, DTWD2, PRKAR2A, VEZT, FXR1, TMCC1, FAM185A, SLC16A10, ATP5F1A, DDI2, PDHX, CCSER2, PRUNE1, DUSP3, KTN1, UQCRC2,
ARK2N, TTN, FBXO32, OGDH, QRSL1, NRAP, PLA2G12A, XPO4, PHKA1, RPRD1B, CASTOR3P, PROX1, NR3C2, XK, AGL, GKAP1, ACADSB, PARD3, SIRT5, UNC45B, ANKRD39, RALGAPA2, EXOC6, CLIC5, MYOM2,
TCAIM, RCOR3, FEM1A, BOLL, ZXDC, SLCO5A1, RILPL1, SCHIP1, YAF2, POPDC3, KANSL3, SH3RF2, PRKCQ, PDLIM3, PKIA, GUF1, SLC9A2, ZC3H6, TTBK2, CUL3, SOBP, PCCA, CEP85, MAPRE2, TRMT2B
